# evasion or tolerance of host defenses by virus

Organism: Homo sapiens
Source: miEAA, miRPathDB GO Biological process mature

microRNAs (3):
- hsa-miR-29b-1-5p
- hsa-miR-15b-5p
- hsa-miR-590-5p
